Disease: trophoblastic neoplasm
Species: Xenopus tropicalis
Database: Alliance of Genome Resources disease annotations
Description: A germ cell and embryonal cancer that derives from trophoblastic tissue.
Identifier: DOID:4085
Synonyms: Trophoblast Cancer; trophoblast cancers; Trophoblastic Cancer; Trophoblastic Cancers; trophoblastic neoplasms; Trophoblastic Tumor
Parent terms: is a germ cell and embryonal cancer; is a Germ Cell and Embryonal Neoplasms; is a Neoplastic Pregnancy Complications
Child terms with annotated genes: gestational trophoblastic neoplasm (10); choriocarcinoma (10)
Evidence codes: IEA electronic annotation

Associated genes (3):
- kiss1 (kisspeptin): marker via orthology, IEA based on KISS1 (Hsa)
- LOC100496615 (sialic acid-binding lectin): marker via orthology, IEA based on ANG (Hsa)
- XB5802829 (amphinase-4-like): marker via orthology, IEA based on ANG (Hsa)

Further genes annotated to more specific terms (19):
- alpi (alkaline phosphatase, intestinal, gene 1)
- alpi.2 (alkaline phosphatase, intestinal, gene 2)
- alpl (alkaline phosphatase, liver/bone/kidney)
- cga (glycoprotein hormones, alpha polypeptide)
- eftud2 (elongation factor Tu GTP binding domain containing 2)
- fgf8 (fibroblast growth factor 8)
- gpc3 (glypican 3)
- igf2 (insulin like growth factor 2)
- insr (insulin receptor)
- LOC100491706 (NACHT, LRR and PYD domains-containing protein 14)
- LOC108644478 (NACHT, LRR and PYD domains-containing protein 14)
- mei1 (meiotic double-stranded break formation protein 1)
- mlh1 (mutL homolog 1)
- mmp2 (matrix metallopeptidase 2)
- msh2 (mutS homolog 2)
- nlrp12 (NACHT, LRR and PYD domains-containing protein 12)
- pdgfb (platelet derived growth factor subunit B)
- pdgfrb (platelet-derived growth factor receptor, beta polypeptide)
- timp3 (TIMP metallopeptidase inhibitor 3)
